Dmxl2
Mus musculus, miEAA, NPInter mature

microRNAs (21):
mmu-miR-1224-5p, mmu-miR-133b-3p, mmu-miR-133c, mmu-miR-149-5p, mmu-miR-181d-5p, mmu-miR-183-5p, mmu-miR-186-5p, mmu-miR-193a-3p, mmu-miR-193b-3p, mmu-miR-296-5p, mmu-miR-3064-5p, mmu-miR-3085-3p, mmu-miR-328-3p, mmu-miR-377-3p, mmu-miR-425-5p, mmu-miR-433-3p, mmu-miR-489-3p, mmu-miR-6240, mmu-miR-6395, mmu-miR-6539, mmu-miR-876-5p
